Organism: Mus musculus
Source: miEAA, miRTarBase mature

microRNAs (4):
mmu-miR-207 mmu-miR-337-3p mmu-miR-344-3p mmu-miR-344c-3p

microRNA set: Txnl4a
